GO term: negative regulation of lateral root development
Species: Arabidopsis thaliana
Database: Gene Ontology annotations
Description: Any process that stops, prevents or reduces the frequency, rate or extent of lateral root development.
Identifier: GO:1901332
Synonyms: down regulation of lateral root development; down-regulation of lateral root development; downregulation of lateral root development
Parent terms: is a negative regulation of post-embryonic development; is a regulation of lateral root development
Regulates: negatively regulates lateral root development
Aspect: biological process
Evidence codes: IBA biological aspect of ancestor; IGI genetic interaction; IMP mutant phenotype

Genes annotated directly (10):
- AT4G37295 (uncharacterized protein): acts upstream of or within, IGI with LRR XI-23 PMID:30581155; IMP PMID:30581155
- SKP2B (RNI-like superfamily protein): acts upstream of or within, IMP PMID:22837358
- MYB93 (myb domain protein 93): acts upstream of or within, IMP PMID:24902892
- EXO70B1 (exocyst subunit exo70 family protein B1): acts upstream of or within, IMP PMID:35249253
- IAA9 (indole-3-acetic acid inducible 9): involved in, IBA
- IAA8 (indoleacetic acid-induced protein 8): involved in, IMP PMID:22912871; IBA
- AT1G18740 (ROH1, putative (DUF793)): acts upstream of or within, IMP PMID:35249253
- PIN6 (Auxin efflux carrier family protein): involved in, IMP PMID:23922907
- PUCHI (Integrase-type DNA-binding superfamily protein): acts upstream of or within, IGI with LRR XI-23 PMID:30581155
- CRY1 (cryptochrome 1): involved in, IMP PMID:20133010
